microRNA set: androgen receptor signaling pathway
Species: Homo sapiens
Database: miEAA, miRPathDB GO Biological process mature

microRNAs (18):
hsa-miR-92a-3p hsa-miR-101-3p hsa-miR-34a-5p hsa-miR-181a-5p hsa-miR-222-3p hsa-miR-5011-5p hsa-miR-342-5p hsa-miR-221-3p hsa-miR-190a-3p hsa-miR-181b-5p hsa-miR-22-3p hsa-miR-133b hsa-miR-744-5p hsa-miR-9-5p hsa-miR-26a-5p hsa-miR-21-5p hsa-miR-2277-5p hsa-miR-34a-3p
